LMX1A (LIM homeobox transcription factor 1 alpha)
Homo sapiens, ChEA3 tissue library, other lower GI

Content: genes co-expressed with the factor in samples of this tissue

Co-expressed genes (300):
CDX1, TRIL, RFLNA, CDK5R2, FOXL1, NCK2, GHRL, FER1L6, ISL2, OVOL1, RP11-1036E20.7, AGAP1, CAPN9, CDH1, ZNF710, MYCN, SH3BP1, PTMAP2, SEMA4G, CAPN5, PVALEF, FOXN3, SYT13, ZFTA, TSPEAR,
TLN2, NKX2-2, NPNT, TMEM98, VIPR1, DTX4, BRINP3, BAHD1, WFIKKN2, FOXC2, REP15, CCDC85C, TRABD2B, TCP10L3, AC240274.1, TBC1D14, CA7, CERS2, DGAT2, PDPK1, CALM1, MAZ, TMEM229A, MAPKBP1, PRSS3,
ADRB3, CERS6, DNMBP, SCN4A, ANO5, RNF185, INPP5A, NUTM2A, TRPM5, ZBTB45P2, ZNF608, XKR7, RP11-96L14.8, FUT4, CAPN3, PPP1R9B, PGCKA1, SEMA6A, RAP1GAP2, SPNS3, GLYCTK, RNF186, NBPF1, FIGNL2, MLEC,
SCN3A, NEURL1B, LMOD2, PINK1, SULT1A1, C3orf85, C14orf180, RP11-903H12.5, PDZK1, CPT2, MYH2, MGAT2, EXOC3, PCBP2, ITGA9, PDXDC1, CHRM1, TMEM238L, SLC37A4, VSTM2A, BPHL, NCAM1, FBP2, NPM1P43, MROH3P,
CPSF1P1, GREP1, KDM8, VWA7, CACNA1S, NEURL4, FLVCR2, RNF103, SKOR1, ABCC6P1, ENPP7P14, RP1-152L7.5, HTR3E, CCRL2, HMGN2P40, SLC38A3, AC213203.1, LMO7, CALR4P, SEC16B, MALL, FOXD3, AL365273.1, PRDM11, SULT1A4,
RP5-875O13.7, NBPF7P, IRF2BP2, KCNIP2, TLX1, CDH9, GOLGA7B, RP11-309L24.4, GIMD1, BAHCC1, OR56B4, NFATC3, NEFL, ACTN3, GCOM1, BRI3BP, CTXND1, CADM3, RETNLB, SNX18P2, F11, AP003419.11, CHRNB2, RP11-77K12.5, FOXA1,
DEFB131A, KDM4A, BCAR3, MSH5-SAPCD1, RP13-726E6.2, LGALS9B, VPS11, SULT1A2, TUBAL3, RP11-64D22.5, MYH1, PHB1P8, KRT73, SNX18P8, STRIP1, RP11-403F21.4, RP11-96C23.11, FAM157A, LYZ, HNRNPA1P7, H1-10, SMCO4, TTC36, RP11-141C7.2, C5orf67,
MGAM2, CALML3, KHDRBS2, RP11-419C5.2, ZBTB45P1, PRAC2, SLX1A, HNRNPA1P33, RP1-172H20.4, YTHDF3, OR8T1P, SULT1A3, CYP4F23P, RP11-12A20.4, TSPAN33, BMS1P3, MYOT, MT1XP1, PRSS2, PFN1P9, IFNWP19, SIGLEC17P, CA3, MYB, KRT89P,
AF011889.5, HNRNPA1P9, AGAP9, RP11-50E11.2, AC005740.3, LYPD8, CTXN2, IMPA1P1, HNRNPA1P17, RPS9P1, LGALS9C, KCNJ10, RHOBTB2, PTMAP4, POFUT1, MYADML2, ENPP7P7, CDRT15, KCNN3, ACKR5, RP11-83J16.3, RP11-440I14.4, RAB1C, RP11-214K3.25, RP11-756A22.7,
FTH1P2, RP11-146B14.1, AC027682.1, API5P2, AC092573.2, PTCHD3P2, RP11-1223D19.2, NBPF4, HCG22, RP11-250H24.2, ENPP7P2, RP11-274B21.12, RPL23AP1, DNMT3L, RNASE3, AKR1C7P, AF131215.1, CTD-2012B7.1, CD101, AP002884.2, MOXD2P, PTMAP3, FTH1P16, SCG3, SLC6A21P,
AKR1C8, RP11-17M15.2, PFN1P10, AC093724.2, UBE2L2, CDRT15P1, RP11-481L19.3, C1QTNF3-AMACR, NT5DC1, RP11-453E17.3, FAM25G, ANTXRL, RP11-481L19.2, SMURF1, CRHBP, FAM187B2P, RP1-172N19.1, SMIM31, RP1-302G2.5, AC114737.3, OR8B7P, RP11-12A20.11, MRPL35P2, MYH7, GUCY2C,
GLUD1P6, TRBV11-1, SNX18P26, ENPP7P4, HNRNPA1P62, MALRD1, CEACAM20, CH17-478G19.2, RALGPS1, LRRC77P, AC130709.1, BTG1P1, CPLX3, SLC25A24P1, FAM74A3, RP11-586K12.13, SLC25A24P2, AC096579.13, R3HDML, FMO2, RPL23AP51, RP11-303G3.6, MS4A15, AC073464.7, TRGV4
